# RNA polymerase III type 1 promoter sequence-specific DNA binding

Organism: Schizosaccharomyces pombe
Source: Gene Ontology annotations
Aspect: molecular function
Evidence codes: IBA biological aspect of ancestor

Binding to a sequence of DNA that is a part of a type 1 promoter that controls transcription by RNA polymerase III. Type 1 promoters are found in 5S rRNA genes, downstream of the transcription start site within the sequence of the mature RNA, and require TFIIIA for recognition.

Genes annotated directly (1):
- sfc6 (transcription factor TFIIIC subunit Sfc6): contributes to, IBA

Identifier: GO:0001002
Parent terms: is a RNA polymerase III cis-regulatory region sequence-specific DNA binding; is a 5S rDNA binding
